microRNA set: regulation of mRNA splicing, via spliceosome (GO:0048024)
Species: Rattus norvegicus
Database: miEAA, GO Annotations indirect mature

microRNAs (1):
- rno-miR-450a-5p
